Organism: Homo sapiens
Source: ChEA3 tissue library, liver
Content: genes co-expressed with the factor in samples of this tissue

Co-expressed genes (300):
FANK1, POU3F1, DAW1, GABRP, TFAP2C, GJB3, PROM2, CDON, GRHL2, SLC1A6, KCNE4, RP5-944M2.4, FUT8, NTF4, OVCH2, THBS3, SSTR4, CPXM2, VTCN1, TBX6, CERCAM, RP11-473P24.2, AC234582.2, FOXB1, OR2T10,
SRGAP2B, AC004870.5, PRR15, RP11-438L7.3, CTB-60B18.22, FKBP9P1, TMTC2, KLC3, CFAP300, OR7C1, TRIM45, LYPD5, FAM181B, IRX2, SPINT3, VGLL1, LDAF1, SLC27A6, HCG4, KAT7, NOG, IRX2-DT, BEAN1, RPL29P19, LIPH,
PTGES, ECEL1P2, OR7E91P, CTB-60B18.23, SLC2A1, SERTAD4, BNIPL, JPH2, CST6, KRT17P1, KLK3, KRT223P, NIFKP4, KCTD1, NECTIN4, TENT5B, PKP3, RNF225, HHLA1, MFAP5, AC087650.1, GOLGA6L2, KLLN, ANKS1B, ANXA8,
MUC4, PDGFA, RP5-1155K23.4, CACNA2D3, RP1-34L19.1, STYK1, ADGRF1, MSLNL, SLITRK6, CD47, CALB1, CGB7, WNT5A, IFNWP2, RP11-885L14.1, DSC3, IVL, COL5A1, TNNT3, PRRT2, MPZL3, OR7E62P, CAPS, CRB1, MIR9-1HG,
CAPG, TNS4, GALNT3, TACSTD2, BROX, KCNMB4, ASAP3, SLC44A2, KB-1980E6.2, LRRTM3, RFTN1P1, GRAMD2A, KRT17P2, LY6G6C, SAG, CCDC80, SPATA17, RNF223, LRRK1, EPN3, ANKFN1, CLEC1A, HS3ST1, XAGE2, CHST5,
PPIAL4G, TBR1, P2RX2, TMPRSS11B, ACVR2A, RP11-118E9.1, PGBD4, COX6B2, METTL21C, RP11-113I24.1, SCEL, LCE1D, CCR4, UNC13D, GGTLC2, UPK2, CMKLR2, LRTM1, HSPD1P21, AC092421.1, CASQ1, AC007274.5, NME2P1, CPAMD8, ADGRF4,
AC008686.1, SRGAP2C, BOLA3P2, GSTT4, ASAP2, FBXO48, ZBED2, MUC1, RP11-484L7.1, CELF4, HCFC1R1, RP11-515E23.1, FABP5P3, L1TD1, AIF1L, DNAI1, DAPK1, STXBP6, CADPS2, CCNB1IP1P2, FAM76A, DCD, ZBTB8B, RIPPLY3, PPIE,
OR2T5, ATP1A4, FFAR2, ABC7-42418200C9.1, EMILIN2, A2ML1, AFAP1L2, NDUFB4P11, ZNF114, CTB-60B18.15, CYB5R2, PLK5, DGKB, RBM22P2, NKPD1, EEF1A1P31, DPPA4, PORCN, ZSWIM1, AICDA, CHIAP2, AIPL1, CFAP251, CUX1, EFS,
HNRNPA1P54, CHST2, LMO3, RP11-552J9.1, KRABD1, IFNA8, DUXAP2, MINAR2, RNF39, HIGD1AP13, SNAI2, CFAP107, PSG5, FNDC11, NYNRIN, EEF1A1P13, TMEM266, KIAA0513, RP11-354K4.1, ELAVL3, SLC25A48, OR9Q1, IRX1, SHOX, AC069513.1,
RP11-529A4.4, RP5-1025A1.2, F3, TNFRSF21, KCNMB1, TES, TRIM29, ZNF333, SCUBE1, STPG1, GJA5, DAAM1, CTB-60B18.6, BCL10, ANXA8L1, KRT5, LYPD4, CH17-125A10.1, GPATCH2, EMX2, CDSN, SLC29A3, PRSS41, ZDHHC3, RIN2,
CYB5R1, SCGB3A2, PIAS3, MSX1, RNF150, DPP6, VPS37B, GPRC5A, CAV2, KCNN4, KLK8, ADAMTS6, CYP26B1, AC091493.1, AHDC1, C10orf67, B3GALT4, ZNF354B, KCNS1, PIP5KL1, SPEG, CNR2, RNASE12, NSG1, CYB561,
WFDC6, GJB5, ANGPTL5, NCCRP1, LYPD3, ST8SIA1, FUT2BP, MSLN, ENOX1, C6orf132, ZNF462, DEFB103A, PLSCR5, PHETA2, PTK7, SCRG1, PPM1N, SENP2, TTLL5, CDHR4, MS4A2, ZNF843, NEK5, KCNJ15, MXRA5

Transcription factor: POU2F3 (POU class 2 homeobox 3)
